Organism: Candida parapsilosis CDC317
Source: Gene Ontology annotations
Aspect: molecular function
Evidence codes: IEA electronic annotation

Genes annotated directly (1):
- ARG5,6 (bifunctional acetylglutamate kinase/N-acetyl-gamma-glutamyl-phosphate reductase): enables, IEA

GO term: NADP+ binding
Binding to the oxidized form, NADP+, of nicotinamide-adenine dinucleotide phosphate, a coenzyme involved in many redox and biosynthetic reactions.
Identifier: GO:0070401
Synonyms: NADP (oxidized) binding; oxidized NADP binding; oxidized nicotinamide adenine dinucleotide phosphate binding
Parent terms: is a anion binding; is a NADP binding
